Organism: Arabidopsis thaliana
Source: Gene Ontology annotations
Aspect: biological process
Evidence codes: IBA biological aspect of ancestor; IEA electronic annotation; IMP mutant phenotype

Genes annotated directly (4):
- AT3G15590 (Tetratricopeptide repeat (TPR)-like superfamily protein): involved in, IMP PMID:35864185; IBA
- AT4G32915 (glutamyl-tRNA(Gln) amidotransferase subunit C): involved in, IBA; IEA
- AT5G64320 (Pentatricopeptide repeat (PPR) superfamily protein): acts upstream of or within, IMP PMID:26537562
- INDH (INDH1(iron-sulfur protein required for NADH dehydrogenase)): acts upstream of or within positive effect, IMP PMID:24179128

Genes annotated directly: involved in, IBA (21):
- AT1G02150 (Tetratricopeptide repeat (TPR)-like superfamily protein)
- AT1G02370 (Tetratricopeptide repeat (TPR)-like superfamily protein)
- AT1G07590 (Tetratricopeptide repeat (TPR)-like superfamily protein)
- AT1G15480 (Tetratricopeptide repeat (TPR)-like superfamily protein)
- AT1G28000 (Pentatricopeptide repeat (PPR) superfamily protein)
- AT1G28020 (Tetratricopeptide repeat (TPR)-like superfamily protein)
- AT1G60770 (Tetratricopeptide repeat (TPR)-like superfamily protein)
- AT2G20710 (Tetratricopeptide repeat (TPR)-like superfamily protein)
- AT2G28815 (50S ribosomal protein L16)
- AT3G02760 (Class II aaRS and biotin synthetases superfamily protein)
- AT3G11350 (Pentatricopeptide repeat (PPR) superfamily protein)
- AT3G11380 (Pentatricopeptide repeat (PPR) superfamily protein)
- AT4G01990 (Tetratricopeptide repeat (TPR)-like superfamily protein)
- AT4G02820 (Pentatricopeptide repeat (PPR) superfamily protein)
- AT4G21705 (Tetratricopeptide repeat (TPR)-like superfamily protein)
- AT5G09450 (Tetratricopeptide repeat (TPR)-like superfamily protein)
- AT5G27460 (Tetratricopeptide repeat (TPR)-like superfamily protein)
- NFD1 (Ribosomal protein L21)
- OVA2 (tRNA synthetase class I (I, L, M and V) family protein)
- PPR596 (PENTATRICOPEPTIDE REPEAT 596)
- rpl16 (ribosomal protein L16)

Genes annotated directly: involved in, IEA (6):
GATB, AT3G59650, AT3G18240, AT4G21460, AT1G47278, AT3G25660

Further genes annotated to more specific terms (11):
ALATS AT1G29870 AT1G29880 AT1G34360 AT1G45332 AT2G45030 AT4G02930 AT4G11120 EMB2768 RABE1b SRS

GO term: mitochondrial translation
The chemical reactions and pathways resulting in the formation of a protein in a mitochondrion. This is a ribosome-mediated process in which the information in messenger RNA (mRNA) is used to specify the sequence of amino acids in the protein; the mitochondrion has its own ribosomes and transfer RNAs, and uses a genetic code that differs from the nuclear code.
Identifier: GO:0032543
Synonyms: mitochondrial protein anabolism; mitochondrial protein biosynthesis; mitochondrial protein formation; mitochondrial protein synthesis; mitochondrial protein translation
Parent terms: is a translation; part of mitochondrial gene expression
Child terms with annotated genes: mitochondrial translational initiation (1); mitochondrial translational elongation (5); tRNA aminoacylation for mitochondrial protein translation (5)
